# protein insertion into mitochondrial outer membrane

Organism: Canis lupus familiaris
Source: Gene Ontology annotations
Aspect: biological process
Evidence codes: IBA biological aspect of ancestor; IEA electronic annotation

The process comprising the insertion of proteins from outside the organelle into the mitochondrial outer membrane, mediated by large outer membrane translocase complexes.

Genes annotated directly (3):
- MTX1 (metaxin 1): involved in, IBA
- MTX3 (metaxin 3): involved in, IBA
- SAMM50 (SAMM50 sorting and assembly machinery component): involved in, IEA

Further genes annotated to more specific terms (1):
TOMM70

Identifier: GO:0045040
Synonyms: mitochondrial outer membrane protein import; protein import into mitochondrial outer membrane; protein transport into mitochondrial outer membrane
Parent terms: is a outer mitochondrial membrane organization; is a protein insertion into mitochondrial membrane
Child terms with annotated genes: alpha helical protein insertion into mitochondrial outer membrane (1)
